Organism: Homo sapiens
Source: ChEA3, Enrichr query co-occurrence library
Content: the 300 genes that most often appear with the factor in gene lists submitted for enrichment analysis

Co-occurring genes (298):
EGR1, NCOA3, ZNF765, ZNF525, ZNF28, ZNF468, ZNF813, ZNF675, ZNF701, ZNF808, ZNF480, ZNF91, ZNF816, LCOR, ZNF616, ZNF776, ZNF107, POLR1G, INSL6, ZNF615, ZNF611, ZNF761, ZNF430, PXDN, LRIG1,
HOOK2, ZNF567, ZNF260, PKN1, SAMD9, ZNF431, BCLAF1, ZNF721, MELTF, ZNF160, ZNF83, ZNF614, NPAT, DHX15, CHD9, AURKB, IFIT1, FEM1C, ZNF267, EPRS1, ZNF136, CHD6, HOOK1, PHF3, COLEC11,
SRCAP, ZNF14, ZNF708, ZNF432, CD2AP, ZNF600, ZNF680, ZNF347, ZNF92, ZNF320, POLR1B, GNPDA1, LNPEP, ZNF420, PDPK1, CHEK2, ZNF493, ZNF440, ZNF43, FAT1, ZNF737, ZNF33A, ZNF256, RANBP2, ARRDC3,
CXCL10, BHLHE40, PARP14, PMAIP1, ZNF551, ZNF644, DDR2, IFIT3, ZNF227, ZNF678, ZNF141, ZNF100, ZNF766, ZNF180, DDX60L, ZNF350, POPDC1, SIRT1, ZNF121, ZNF594, ZNF544, QSER1, ZNF281, ZNF292, DEK,
PITRM1, TASOR, RESF1, ZNF470, BCOR, ATRX, ZNF426, CENPE, VPS13C, IFIT2, ZNF844, FLNB, TENT5A, ZNF253, ZNF134, RB1CC1, FGFR1, ICE1, AKAP9, SMARCAD1, ZNF529, STAT1, TRIM33, ATM, HSPH1,
PIK3C2A, PTPN18, SCAF11, CHD1, ZNF626, ZNF836, DBT, DDIT4, NUFIP2, CEMIP2, SETX, FNBP1L, MBD1, B3GNT2, ZNF780B, CTDSP2, MIS18BP1, ZNF254, ZNF649, CENPF, SERPINB8, THBS1, TXNIP, INSL3, MORC3,
ZNF654, ZNF268, RGS2, USP8, ZBTB24, SKIC3, JMY, ZNF226, KIF20B, ZNF566, ZNF613, ZNF486, PIKFYVE, PCMTD1, SLC39A10, CHML, TRAF3, ABCB1, ZNF507, ZNF528, AHNAK, HHAT, TC2N, ARHGAP42, ZNF627,
CEP350, ASPM, ZNF429, ZNF195, N4BP2, SYNE2, GALNT3, ZFP82, DDX60, RICTOR, BBX, EFNA2, ESF1, CASP8AP2, JMJD1C, CARMIL1, NRIP1, ZNF841, BAZ2B, IFIH1, PMEPA1, SGK1, TRIP11, LIMA1, MYC,
ZNF45, ZNF700, ZNF37A, PLPPR3, ANAPC1, PPIG, PGM2L1, GOLGA4, AMD1, AHR, IL6ST, LMO7, ST6GAL1, NEDD4L, VPS13B, CEP170, SERBP1, SMG1, MKI67, ZNF585B, ZNF570, ZNF345, GTF3C4, ADM, CEBPZ,
PAPOLG, ATAD5, MAN2A1, MSH2, ZNF791, ZNF302, KNTC1, SAMD9L, ANKRD36, FOS, PUS7L, DST, BIRC3, BCL6, ZNF184, ZNF217, ZNF264, ZBTB41, PDE4DIP, PRKCSH, RBM47, RSF1, EEA1, UTRN, RAD50,
TMX1, ZNF786, ZNF93, ZNF329, ZNF850, SP100, GLS2, AGL, ZC3HAV1, BMAL2, WRN, OSBPL8, TMPO, SLFN5, SMCHD1, APC, ZNF234, ZNF283, IFI44L, RO60, FHL2, CDK6, BRCA2, ZIK1, XRN1,
CCP110, PIGU, RIGI, FRYL, PLEKHA5, ALMS1, NFE2L3, STK38L, HDAC9, TARS1, SMIM29, ZNF607, ZNF773, SLC38A1, PTPN4, ADNP, DIDO1, RBAK, ZFP30, DPYSL2, GCC2, KLHL28, FAM111B

Transcription factor: ZNF845 (zinc finger protein 845)
